# fallopian tube disease

Organism: Xenopus tropicalis
Source: Alliance of Genome Resources disease annotations
Evidence codes: IEA electronic annotation

A female reproductive system disease that is located in the fallopian tube.

Associated genes (2):
- ccr2 (chemokine (C-C motif) receptor 2): implicated via orthology, IEA based on CCR5 (Hsa)
- cdkn1b (cyclin-dependent kinase inhibitor 1B (p27, Kip1)): marker via orthology, IEA based on CDKN1B (Hsa)

Further genes annotated to more specific terms (1):
cftr

Identifier: DOID:1962
Synonyms: fallopian tube diseases; tubal obstruction; tubal obstructions
Parent terms: is a female reproductive system disease; is a Adnexal Diseases
Child terms with annotated genes: salpingitis (1)
